Transcription factor: ZNF266 (zinc finger protein 266)
Species: Homo sapiens
Database: ChEA3 tissue library, liver
Content: genes co-expressed with the factor in samples of this tissue

Co-expressed genes (300):
AHSA2P RBM39 CEP95 LUC7L CLK1 RBM5 ZNF224 RBM6 THOC1 SUGP2 ZNF700 SRSF5 DMTF1 LMBR1L WDR59 WDR27 NPIPA1 ZNF548 SF3B1 SEC31B RSRP1 ZNF276 TIA1 TSPOAP1 FNBP4
AC093838.4 GOLGA8B HNRNPDL ANKZF1 ZNF789 PRPF39 OGA SRSF11 SUPT7L ZNF84 CIRBP CLK4 ARHGEF7 ZNF767P FAM111A N4BP2L2 ZNF419 INTS6L AGER REV1 GPBP1 METTL3 MSANTD2 CDRT4 KLHDC4
MALT1 ZNF10 NKTR STX16 ARGLU1 DDX5 TRIM52 HNRNPH1 NFATC2IP CREBZF HERC2P2 HERC2P9 EWSR1 PARP6 PNN GSDMB CENATAC S100PBP ZNF182 LUC7L3 SPG7 NPHP3 EGFL8 INPP5D ZNF514
ZNF439 TRA2A ZCCHC8 CCNT2 PNISR OGT PILRB WASH2P NXF1 NPIPB3 CDK5RAP3 GSTM2 AP1G2 ATG16L2 ZNF671 FAM193B NSUN5P1 RSRC2 ADPGK CASP10 FAM156B SRSF4 SRRM2 PABPN1 RGL2
CFLAR CCNL2 CHD2 ZNF655 PPP4R3A TTC14 PAXBP1 CCDC14 MDM4 ASXL1 SFPQ ZNF334 ZNF875 ZNF418 ZNF248 DCAF5 ZNF493 TSC1 USPL1 PDE7A ZC3H11A TENT2 RP11-488L18.4 WASH6P PCF11
SENP6 CPT1B ANKDD1A PAN2 FUS CPSF7 NR2C1 DDX17 ZNF274 GTF2IP20 AFG3L1P GOLGA6L4 NPIPB9 WDR33 POLG2 PLA2G4B ORC2 CYTH1 NAA16 PPP1R16B SGSM2 ZNF202 POGZ MCTP2 USP32P1
NCBP3 ZNF251 AMY2B SLC35E2B HPS4 TTLL3 KDM3A ZNF44 ZC3H7A LY6G5B ZNF207 AKAP8L ZNF667 ZNF160 GOLGA8N POLI FBXO11 RP11-231C14.4 PRPF3 MTF2 PHF10 TRA2B ITPRIPL1 MARK3 HAUS3
STAT4 GOLGA8A HP1BP3 NASP STAT2 VPS39 TUBGCP6 PPWD1 DOCK2 NISCH ZDHHC17 BTAF1 HNRNPA2B1 ZNF841 DDB2 AC138969.4 RBL2 CENPC TRPV1 PPP1R21 CHKB NEIL1 SAFB NR2C2 PTK2B
MSL1 CHKA IKZF1 RECQL5 HNRNPD OFD1 ZNF211 ANAPC4 RBM25 GOLGA6L9 PTBP2 YTHDC1 LBHD1 PCGF3 DIP2A RGPD6 SF1 ZNF577 CLEC2D ELF2 SMG1 MST1P2 PCMTD2 JAK1 KAT2A
TAF1C CCDC17 AGAP6 PI4KAP1 PARVG VAV3 ZSCAN26 CENPT STK38 CDK11A INPP4A ACIN1 TCERG1 JMJD7-PLA2G4B ZAP70 MRNIP ZNF558 ZBTB48 ZNF227 UBAP1L SRRT ZNF177 KLC1 MYO15B PTPN7
PIGG GEN1 ZNF195 ATG14 MSI2 GPBP1L1 RBM26 SREK1 SETDB2 RBBP6 CCDC150 ZNF559 TUT4 NPIPB5 SLC25A27 SFSWAP SETD4 ZFC3H1 ABCD4 BRD8 DEF6 RP11-2C24.9 ADAT2 ZSCAN18 DMAP1
GLCCI1 EPC1 RPAIN RRN3P1 PUM2 TRIM60P18 TTC17 NPIPB4 CRAMP1 ZNF83 TMEM198B KDM4C NLRC3 ZNF621 KMT2A MAPK8IP3 AKAP8 RASAL3 WASH3P ANKLE2 ZBTB40 ZMYM6 INTS4 IL12RB2 IRF1
